Mbd1 (methyl-CpG binding domain protein 1)
Mus musculus, DoRothEA

Confidence scale: A (highest, curated) to E (lowest, predicted from motifs or co-expression)

Confidence C, negative mode of regulation (44):
Kdm4b Tcf25 Wrnip1 Thop1 Dpp9 Pgs1 Rgs12 Foxk2 Srsf7 Dido1 Hook2 Exoc7 Prpf31 Nlrc5 Rsad1 Usp4 Zfp263 Ift140 Mafk Uqcc1 Ttll4 Sf3a2 Ppp1r37 Thada Zdhhc7
Rbm14 Ankrd11 Celsr3 Dazap1 Srcap Banp Secisbp2 Setdb1 Zzef1 Psmg4 Mc1r E4f1 Nelfcd Trim41 Kmt2b Pnpla6 Nelfa Itgae LTO1
